ADAM19
Homo sapiens, miEAA, miRTarBase mature

microRNAs (21):
hsa-miR-7111-3p, hsa-miR-6832-3p, hsa-miR-4723-3p, hsa-miR-3680-3p, hsa-miR-6881-3p, hsa-miR-450b-5p, hsa-miR-4287, hsa-miR-6769b-3p, hsa-miR-507, hsa-miR-4469, hsa-miR-3127-3p, hsa-miR-6867-3p, hsa-miR-7113-3p, hsa-miR-557, hsa-miR-27b-5p, hsa-miR-4685-3p, hsa-miR-4753-5p, hsa-miR-6780a-3p, hsa-miR-3183, hsa-miR-106a-3p, hsa-miR-6756-3p
